Gene list: F-36P
Species: Homo sapiens
Database: Enrichr library DepMap WG CRISPR Screens Broad CellLines 2019
Set type: genes whose CRISPR knockout reduces the fitness of a cancer cell line
Resource: https://depmap.org/

Genes (491):
GPATCH1 PRP4K C8orf33 ATIC GNB1 SMG8 RHOA WDR86 CMIP H3C10 CERS2 SPDYE1 CDK13 PLGLB2 GCLC H3C1 DHX30 SAMHD1 HNRNPA1 ADAR H3C11 TMT1A MAP2K2 COX6A1 OPA1
SLC35A1 KHDRBS1 SHOC2 OR10C1 PPCS SOS1 MYO9B PTTG1 PACS1 WARS2 CUL7 OST4 LAMTOR1 PCSK9 ZNF592 DPH1 PLA2G12A CHD7 RPIA GTPBP10 CWC25 PALB2 MAPK6 UCHL5 FLCN
AZIN1 ERCC4 MED13L DDN COA6 MICU1 SLBP GAB2 NSRP1 BRD1 SETD5 MRPL51 STT3B FIRRM GOLGA8N GPRIN2 LARP1 SLAMF9 KPNA6 CIT TMEM240 SYVN1 ADCY3 LDB1 H3C12
ZEB2 AIP C19orf25 HK2 RMND1 TAF12 RAB7A SAMD4B GTSE1 NBPF15 TSC22D2 WASHC3 SSB ELP4 NCOR1 FDX2 MED27 GATAD2A OR2A4 TRAF2 H2BC10 ATP1B3 MED31 ACACA STXBP1
PRAMEF5 UTP6 IDH3A SUPT20H TVP23C PAICS VDAC1 CLUH WHAMM RHEB H2BC9 H2BC21 MCTP1 WDTC1 CHKA DNAJC19 SCYL1 MRPL23 QRICH1 CTU1 GABPB1 RRAGA ABCG1 SLC16A5 ZNF335
TFB1M RFFL TAF13 SCNM1 DLGAP5 LIN52 CCDC77 RBM5 GPI HSPA8 TBP CHTOP DARS2 WDR83OS TMEM208 H2AC7 SLC25A19 COG6 PRPF39 UBE2J2 PRODH POMP DIDO1 MTA2 SETD1B
ANKRD24 SMARCA5 OXSM ISCA1 SP2 SCAF11 GOLGA6L6 COX20 UMPS LCN10 USB1 SLC38A2 CRYGA PABIR1 KBTBD2 PGM3 TEFM PCNX3 MRM2 SCAF8 HDAC7 COQ5 DMXL1 H2BC18 IGF1R
DDX17 MEF2C VPS4A PRDX6 VPS72 IER3IP1 DMKN ZNF281 ADSS2 CDRT15P3 TAF4 CYLD ZBTB2 TMEM167A NDUFS3 GSE1 YIPF5 SERF2 LIAS HSP90AB1 MRM3 KLF16 YME1L1 LPAR2 TRIP12
RRAGC RPUSD3 SAP130 SLX9 MSL1 RC3H1 MERTK MBD3 EMC6 H2BC3 CBFB MRPL46 SPI1 TRAF3 SCAF4 ZNF100 PIGO LUC7L2 FBXO28 GRK6 SLC7A1 PFAS H3C3 SEPHS1 DNAAF5
GFPT1 NPM3 MRPL22 UXS1 SPTSSA WDR48 RFK CLK2 RBM18 FIGNL1 DHX38 TRUB2 SMARCC1 KCNJ4 SPAG5 NDUFS1 TRNP1 CTDSP1 NMNAT1 BAG6 AMBRA1 CENPL CAND1 OGDH DCPS
ANKRD11 ZBTB10 FLII TRIM71 FLVCR1 JADE1 KCTD5 MRPL47 CRYGB DAZAP1 NUP58 DLD HS6ST1 RFX1 COX11 PTP4A2 MECR SMIM7 MRPS28 H2BC15 ZNF98 SEC23B LIPT1 LSM10 ZFPM1
MED15 CENPP MRPL1 XRCC1 H2AC18 CASC3 STK11 NCDN NGDN H4C5 XTBD1 PTPRU PNISR ELAVL1 GCSH GLRX3 DDX39B CAD KRTAP19-3 GRK2 SNRPA PGBD2 COX18 REXO2 NACC1
RPUSD4 PAGR1 HNRNPF OR2A1 TRIM49C MALSU1 PMM2 OVCA2 COX14 SHE SLC5A6 BORCS8 TPK1 ADAT3 PDS5A ATP5F1A DGKZ CPAMD8 CAB39 PTMA MRPS15 EED H3C2 NR5A1 RPP25L
INO80B ELF2 ADNP SLC35G6 TYW1B EGLN2 CLPX ESRRA GNPNAT1 KGD4 PPP2R2A ANKS6 CARS2 EBI3 BRD8 ZGRF1 HNRNPA1L2 DHX35 SLC30A9 VPS16 SLC4A5 SLC16A1 COA5 WASHC5 KXD1
PAXIP1 ATG4B ACTR5 AXL TRNAU1AP MYB LIG3 ASF1A MPV17L2 MEX3A SSR2 PGP MAPKAPK5 USP19 NPIPB5 DNAJA1 KAT7 WDR59 DDX28 ZNF195 PNRC2 BAZ1B DCAF15 H3C7 TAF3
ARID3A VPS37C MRPS17 BRMS1 VKORC1L1 DGKD AKR7A3 NSUN4 LRCH4 H2BC5 GPR61 ZNF133 WDR83 RPS6KA1 COG5 PPIAL4G KEAP1 KLF1 ZMIZ1 DERL2 H3C8 IPPK GTF2F1 COX19 FDX1
RREB1 RAB10 PPP1R14B MRPL44 RAF1 FDFT1 CCNL2 KMT2D PIGH PPCDC SCO1 CRIPT CDC25A CCND3 RANBP1 SYNCRIP TFAP4 MAST3 UBE4B NCOA5 OGFOD1 FPGS STXBP3 PTCD1 EEF1E1
DLST GTF3C3 GNE COX10 UBE2S SLC2A1 SLC4A7 TRMT10C SET CCDC6 RUNX1 MRPS2 TRMT61A SDHAF1 LEO1 KHDC4 NOCT FAM219A MTG1 SREK1 RBM4 SECISBP2 HIPK1 CMAS IBA57
COG7 H4C12 VPS39 EPC1 OGA NAMPT ATP6V0D1 TAF6L YBX3 SLC39A10 ARID2 COXFA4 SRSF9 CIRSR EXOC2 CD2BP2 MTRFR KCTD21 SEMA6B EFR3A MED24 TMEM127 H2AC14 MIIP KCNA10
DDX19B TADA1 TMEM161B EPC2 C1orf74 NANS IRS2 MRPL24 HNRNPD TRIT1 ST3GAL3 CLPP LMO2 ANTXRL STX4 H4C15
